# cell volume homeostasis (GO:0006884)

Organism: Drosophila melanogaster
Source: FlyEnrichr library GO Biological Process GeneRIF Predicted zscore
Set type: genes predicted for the term from their co-expression with genes already linked to it

Genes (38):
Nup154, dos, Sym, pcm, sti, pds5, cnk, pav, Bap170, Su(z)12, mld, rod, Nup214, Dp1, scra, Dcr-1, Spc105R, Ge-1, cmet, Prosap, feo, Klp61F, woc, BubR1, scny,
trr, ncd, Akt, Vang, mst, ena, mei-41, aop, emb, SMC1, E2f1, Iswi, Cul4
